Gene set: brain nucleus
Species: Danio rerio
Database: FishEnrichr library Anatomy GeneRIF
Set type: genes linked to the term through PubMed papers that mention both

Genes (13):
- col4a5 (collagen type IV alpha 5 chain)
- pax2a (paired box 2a)
- ppp1r14aa (protein phosphatase 1, regulatory (inhibitor) subunit 14Aa)
- sgca (sarcoglycan, alpha)
- myt1lb (myelin transcription factor 1-like, b)
- vipr2 (vasoactive intestinal peptide receptor 2)
- sox2 (SRY-box transcription factor 2)
- rac3b (Rac family small GTPase 3b)
- rfng (RFNG O-fucosylpeptide 3-beta-N-acetylglucosaminyltransferase)
- grid2 (glutamate ionotropic receptor delta type subunit 2)
- col4a6 (collagen, type IV, alpha 6)
- hoxb1a (homeobox B1a)
- adcyap1a (adenylate cyclase activating polypeptide 1a)
